Organism: Drosophila melanogaster
Source: FlyEnrichr library GO Biological Process GeneRIF Predicted zscore
Set type: genes predicted for the term from their co-expression with genes already linked to it

Genes (27):
Acn, AGO1, alpha-Cat, Cap-H2, CtBP, DCP2, DIP2, ed, emc, Ephrin, Fak, jing, kug, N, Nipped-A, Nrx-IV, PlexB, pod1, Psi, psq, pzg, Src42A, stan, tara, Tollo,
trn, Wnt5

Set: regulation of axon guidance (GO:1902667)
